Organism: Homo sapiens
Source: miEAA, miRPathDB GO Biological process mature

microRNAs (3):
hsa-miR-1908-5p, hsa-miR-663a, hsa-miR-6881-5p

microRNA set: positive regulation of transcription via serum response element binding
